KIR3DL3 (Homo sapiens): relations recorded in curated interaction databases

KIR3DL3 interacts with ACOT9 (BioGRID) [PMID 33961781]; ADAM33 (BioGRID) [PMID 32296183]; AGTRAP (IntAct/BioGRID) [PMID 32296183]; ASIC1 (IntAct/BioGRID) [PMID 32296183]; C5 (IntAct/BioGRID) [PMID 32296183]; CD53 (IntAct/BioGRID) [PMID 32296183]; CMTM5 (IntAct/BioGRID) [PMID 32296183]; CTXN3 (IntAct/BioGRID) [PMID 32296183]; EDDM3B (IntAct/BioGRID) [PMID 32296183]; EMP3 (IntAct/BioGRID) [PMID 32296183]; GIMAP5 (IntAct/BioGRID) [PMID 32296183]; HLA-B (BioGRID) [PMID 33961781]; HLA-C (BioGRID) [PMID 33961781]; JAGN1 (IntAct/BioGRID) [PMID 32296183]; KIR2DS5 (BioGRID) [PMID 33961781]; LAPTM5 (IntAct/BioGRID) [PMID 32296183]; NINJ2 (IntAct/BioGRID) [PMID 32296183]; OLFM4 (IntAct/BioGRID) [PMID 32296183]; SERP1 (IntAct/BioGRID) [PMID 32296183]; SLC35A1 (IntAct/BioGRID) [PMID 32296183]; SLC41A2 (IntAct/BioGRID) [PMID 32296183]; SMIM3 (IntAct/BioGRID) [PMID 32296183]; SYS1 (IntAct/BioGRID) [PMID 32296183]; TNMD (IntAct/BioGRID) [PMID 32296183]; UFSP2 (BioGRID) [PMID 33961781].
KIR3DL3 interacts with UPK2 (IntAct/BioGRID) [PMID 32296183]; VAMP5 (IntAct/BioGRID) [PMID 32296183].